# Hepatic vein thrombosis

Organism: Homo sapiens
Source: Enrichr library Jensen DISEASES
Set type: genes associated with a disease
Resource: http://diseases.jensenlab.org/

Genes (9):
F2, HADHA, JAK2, MTHFR, PCDHA11, SERPINC1, SLC12A2, STON1, STON1-GTF2A1L
